microRNA set: regulation of vasoconstriction (GO:0019229)
Species: Mus musculus
Database: miEAA, GO Annotations indirect mature

microRNAs (11):
mmu-miR-425-5p mmu-miR-541-5p mmu-miR-24-3p mmu-miR-3065-5p mmu-miR-9-5p mmu-miR-19b-3p mmu-miR-712-5p mmu-miR-301b-3p mmu-miR-149-5p mmu-miR-153-3p mmu-miR-26a-5p
